# larynx submucosa gland

Organism: Mus musculus
Source: Alliance of Genome Resources curated wild-type expression
Aspect: anatomical structure

Genes expressed here (6):
- Axl (AXL receptor tyrosine kinase): (TS28, knock-in reporter)
- Gabbr1 (gamma-aminobutyric acid type B receptor subunit 1): (TS28, knock-in reporter)
- B3galt2 (UDP-Gal:betaGlcNAc beta 1,3-galactosyltransferase, polypeptide 2): (TS28, knock-in reporter)
- Rgs2 (regulator of G-protein signaling 2): (TS28, knock-in reporter)
- Erap1 (endoplasmic reticulum aminopeptidase 1): (TS28, knock-in reporter)
- Sstr1 (somatostatin receptor 1): (TS28, knock-in reporter)

Identifier: EMAPA:35475
Parent terms: part of larynx submucosa
